Organism: Homo sapiens
Source: Rat Genome Database disease ontology annotations
Evidence codes: EXP inferred from experiment; IAGP association of genotype and phenotype

Genes annotated directly (3):
- LOC126806462: IAGP from ClinVar PMID:28492532
- SATB2 (SATB homeobox 2): EXP from CTD; IAGP from ClinVar; IAGP from OMIM; 18 more
- GTF3C3 (general transcription factor IIIC subunit 3): IAGP from ClinVar PMID:25741868

Disease: SATB2-associated syndrome
A syndrome that has material basis in genetic changes that affect the SATB2 gene and that is characterized by mild to severe intellectual disability, a delayed or absent ability to speak, severe speech anomalies, abnormalities of the palate, teeth anomalies, behavioral issues with or without bone or brain anomalies, and onset before age 2.
Identifier: DOID:0060428
Synonyms: 2q32-q33 microdeletion syndrome; 2q32q33 microdeletion syndrome; chromosome 2q32-q33 deletion syndrome; Glass; Glass Syndrome; monosomy 2q32
Parent terms: is a chromosomal deletion syndrome; is a intellectual disability; is a Multiple Abnormalities
